Organism: Homo sapiens
Source: Enrichr library lncHUB lncRNA Co-Expression
Set type: genes whose expression correlates most with the named gene across public RNA-seq samples
Resource: https://amp.pharm.mssm.edu/lnchub/

Genes (100):
- ACTL6B (actin like 6B)
- ACYP2 (acylphosphatase 2)
- ADGRB3 (adhesion G protein-coupled receptor B3)
- AP3B2 (adaptor related protein complex 3 subunit beta 2)
- APBB1 (amyloid beta precursor protein binding family B member 1)
- APC2 (APC regulator of Wnt signaling pathway 2)
- ASTN1 (astrotactin 1)
- ATP6V0E2 (ATPase H+ transporting V0 subunit e2)
- ATP6V1G2 (ATPase H+ transporting V1 subunit G2)
- B4GAT1 (beta-1,4-glucuronyltransferase 1)
- BAALC (BAALC binder of MAP3K1 and KLF4)
- BEX1 (brain expressed X-linked 1)
- C3orf18 (chromosome 3 open reading frame 18)
- CARMIL3 (capping protein regulator and myosin 1 linker 3)
- CDIP1 (cell death inducing p53 target 1)
- CEND1 (cell cycle exit and neuronal differentiation 1)
- CLIP3 (CAP-Gly domain containing linker protein 3)
- CRMP1 (collapsin response mediator protein 1)
- DDX25 (DEAD-box helicase 25)
- DNAJC18 (DnaJ heat shock protein family (Hsp40) member C18)
- DNER (delta/notch like EGF repeat containing)
- DPP6 (dipeptidyl peptidase like 6)
- ENHO (energy homeostasis associated)
- EVI5L (ecotropic viral integration site 5 like)
- FAM13C (family with sequence similarity 13 member C)
- FAM181B (family with sequence similarity 181 member B)
- FEZ1 (fasciculation and elongation protein zeta 1)
- FMN2 (formin 2)
- FSD1 (fibronectin type III and SPRY domain containing 1)
- FXYD6 (FXYD domain containing ion transport regulator 6)
- GDAP1L1 (ganglioside induced differentiation associated protein 1 like 1)
- GDI1 (GDP dissociation inhibitor 1)
- GNAO1 (G protein subunit alpha o1)
- GPR162 (G protein-coupled receptor 162)
- GPR173 (G protein-coupled receptor 173)
- GPRC5B (G protein-coupled receptor class C group 5 member B)
- GRIK4 (glutamate ionotropic receptor kainate type subunit 4)
- HCN2 (hyperpolarization activated cyclic nucleotide gated potassium and sodium channel 2)
- INSYN1 (inhibitory synaptic factor 1)
- JAKMIP2 (janus kinase and microtubule interacting protein 2)
- LASP1NB (LASP1 neighbor)
- LHFPL4 (LHFPL tetraspan subfamily member 4)
- MAPK8IP1 (mitogen-activated protein kinase 8 interacting protein 1)
- MAST1 (microtubule associated serine/threonine kinase 1)
- MORN4 (MORN repeat containing 4)
- NAP1L3 (nucleosome assembly protein 1 like 3)
- NCAM1 (neural cell adhesion molecule 1)
- NIM1K (NIM1 serine/threonine protein kinase)
- NLGN2 (neuroligin 2)
- NRXN2 (neurexin 2)
- PCDHGA1 (protocadherin gamma subfamily A, 1)
- PCDHGA10 (protocadherin gamma subfamily A, 10)
- PCDHGA2 (protocadherin gamma subfamily A, 2)
- PCDHGA3 (protocadherin gamma subfamily A, 3)
- PCDHGA4 (protocadherin gamma subfamily A, 4)
- PCDHGA5 (protocadherin gamma subfamily A, 5)
- PCDHGA6 (protocadherin gamma subfamily A, 6)
- PCDHGA7 (protocadherin gamma subfamily A, 7)
- PCDHGA8 (protocadherin gamma subfamily A, 8)
- PCDHGB1 (protocadherin gamma subfamily B, 1)
- PCDHGB2 (protocadherin gamma subfamily B, 2)
- PCDHGB3 (protocadherin gamma subfamily B, 3)
- PCDHGB4 (protocadherin gamma subfamily B, 4)
- PCDHGB5 (protocadherin gamma subfamily B, 5)
- PCDHGB6 (protocadherin gamma subfamily B, 6)
- PCDHGB7 (protocadherin gamma subfamily B, 7)
- PCDHGC4 (protocadherin gamma subfamily C, 4)
- PCDHGC5 (protocadherin gamma subfamily C, 5)
- PDZD4 (PDZ domain containing 4)
- PHF21B (PHD finger protein 21B)
- PHYHIPL (phytanoyl-CoA 2-hydroxylase interacting protein like)
- PIANP (PILR alpha associated neural protein)
- PNMA1 (PNMA family member 1)
- POMGNT2 (protein O-linked mannose N-acetylglucosaminyltransferase 2 (beta 1,4-))
- POU6F1 (POU class 6 homeobox 1)
- PPP1R3F (protein phosphatase 1 regulatory subunit 3F)
- PPP2R2B (protein phosphatase 2 regulatory subunit Bbeta)
- PURG (purine rich element binding protein G)
- RAB39B (RAB39B, member RAS oncogene family)
- RAB41 (RAB41, member RAS oncogene family)
- REEP2 (receptor accessory protein 2)
- RND2 (Rho family GTPase 2)
- RNF112 (ring finger protein 112)
- RUFY3 (RUN and FYVE domain containing 3)
- SCAMP5 (secretory carrier membrane protein 5)
- SCG3 (secretogranin III)
- SERP2 (stress associated endoplasmic reticulum protein family member 2)
- SLC22A17 (solute carrier family 22 member 17)
- SMIM45 (small integral membrane protein 45)
- SYT11 (synaptotagmin 11)
- TCEA2 (transcription elongation factor A2)
- TCEAL2 (transcription elongation factor A like 2)
- TCEAL5 (transcription elongation factor A like 5)
- THRA (thyroid hormone receptor alpha)
- TLCD3B (TLC domain containing 3B)
- TRIM9 (tripartite motif containing 9)
- TSC22D4 (TSC22 domain family member 4)
- TSPAN7 (tetraspanin 7)
- UNC79 (unc-79 subunit of NALCN channel complex)
- USP11 (ubiquitin specific peptidase 11)

Set: BSN-DT
